Relations of Homo sapiens PLEKHA8 in MSigDB transcription factor motif sets, through Pathway Commons

PLEKHA8 has its expression controlled by FOXF2; FOXO4; GTF3A; SP1; TFAP2A; TFAP2C; VDR.